Therapeutic Target Database, successful target

Drugs by highest clinical status
Approved: protirelin (modulator)
Phase 3: AZETIRELIN (modulator)
Discontinued in Preregistration: MONTIRELIN TETRAHYDRATE (modulator)
Discontinued in Phase 3: Posatirelin (modulator)
Discontinued in Phase 2: JTP-2942 (modulator)
Investigative: MK-771 (modulator); CORYMBONE B (inhibitor); C4X-101 (inhibitor); MeTRH (agonist)

Function: Receptor for thyrotropin-releasing hormone. This receptor is mediated by G proteins which activate a phosphatidylinositol-calcium second messenger system.
Class: GPCR rhodopsin
Synonyms: Thyroliberin receptor; TRH-R
Gene: TRHR
Target: Thyrotropin-releasing hormone receptor (TRHR)
